Factor: ESR1 (estrogen receptor 1) (part 16 of 19)
Species: Homo sapiens
Database: GTRD 20.06
Method: at least one ChIP-seq meta-cluster of the factor in the promoter, -1000 to +100 bp from the transcription start site

Bound genes, continued:
CEP120 ENSG00000230834 LYG1 APLP1 AC037459.2 ENSG00000279528 GRIN3A ENSG00000237799 PPWD1 SLC25A44 RNU6ATAC41P ENSG00000234004 HSF1 ENSG00000234491 SMAD5 MIR551A LRRC72 SLC1A1 ENSG00000228801 AC021231.1 IFT22 GPALPP1 AL022329.3 RN7SL76P AL139118.1
ENSG00000250264 SFR1 CPSF7 MIR621 RARRES2P5 BATF3 OR13C1P HOXC13-AS AC025947.1 AURKBP1 ENSG00000253889 ENSG00000279715 RN7SKP7 ENSG00000214973 AC068205.2 AC005342.1 SNHG35 UQCC6 RNU6-772P LINC02839 ENSG00000251584 SEMA6B UBP1 ATXN10 TEAD2
LOC105375366 RPL17P1 LINC02607 PYCR3 GRK7 ENSG00000268083 AC124066.1 ENSG00000225803 CD8A CMPK1P2 ZNF486 EXT1 ENSG00000243014 SLC25A21 ENSG00000232389 LOC100287290 OR3A3 MIR384 LINC00173 CDC40 SPAG16 RNA5SP377 ENSG00000231707 ENSG00000237848 CDO1
ENSG00000248796 ENSG00000235151 ENSG00000272259 H3-3A ALPI RNU6-955P ENSG00000241723 ENSG00000240244 ENSG00000249081 AL161645.1 CAPN2 L1CAM ENSG00000280717 S1PR2 ENSG00000204055 ENSG00000275646 LINC02392 MIR17HG LINC02406 AC008121.3 ENSG00000233447 SSX18P BCR CLDN19 ENSG00000251296
SNORA71A PIRT LIMA1 ENSG00000228976 HIGD1AP8 AL606834.2 ENSG00000234567 LOC100533679 ENSG00000231799 AC099328.2 GOLGA2P9 OR2M7 SLC25A51P4 ENSG00000229560 PCYT1A ENSG00000280416 RAD51C ENSG00000279268 AC007029.1 AP001652.1 FTH1P6 MIR609 MIR5787 TESK1 AKT2
TRAV12-3 ENSG00000274985 OR4E1 RPS2P54 METTL14 ENSG00000225728 AC090772.1 LINC01356 AC027601.3 ENSG00000213091 LINC00706 ENSG00000230535 ENSG00000261304 CCNE2 TMCC2 ENSG00000223558 OR51G1 PCDHB6 NELFE AC138058.1 RNA5SP394 ENSG00000239912 UNC13B LOC124903916 HERC2P9
ENSG00000228702 RPS26P49 LOC105372971 LINC00929 ENSG00000231376 SLC45A3 LOC124906346 EIF2AK3-AS1 ENSG00000272619 BANK1 CCNB1 AC027031.1 ENSG00000279483 ATP10B NABP2 DLG5 ENSG00000242154 ARMC7 MIR526A1 BMS1 FAM186B PTPN6 AL049539.1 OR2U2P MIR3065
LOC124905349 OR5V1 KIF26A ENSG00000224730 RTKN ENSG00000260602 AC010761.6 CENPT ENSG00000250053 ARL2BP SKI RNU6-737P PXDNL GTSE1-DT ENSG00000259464 ETNK1 NAMPTP1 COPS7A SPATA31F1 TMEM94 PPP1R14D SNRPGP19 ZNF180 RNF11 MIR7974
AC062015.1 AP001107.3 KCNQ3 GLDC ACOX3 RNU6-667P ERV3-1 ENSG00000233444 AC144831.1 AC092068.2 CABP7 ZNG1A CCR5AS RNU6-611P ATF7IP ENSG00000257645 NKX2-1 LRRC8D MIR433 ENSG00000277967 COQ4 ENSG00000279447 KRT8P12 ENSG00000260157 AC109449.1
RPL36AP52 RNU2-27P ENSG00000259060 RNU6-709P AL390778.1 ABHD8 LOC100132078 TFPI ENSG00000231564 SNORD60 DAPK1-IT1 AC087392.3 MLLT11 AC000068.2 HOATZ KILH ENSG00000271519 ENSG00000214908 HSD11B2 ENSG00000268279 RPL9P10 ETDC ENSG00000230807 H3C6 LACC1
ENSG00000244717 EXD1 MIR548AQ EPC2 E4F1 SEC31A SLC9A6 ENSG00000178636 TRIL RNU11-4P VPREB3 ASB16-AS1 ENSG00000259560 TAFAZZIN CCNL2 ENSG00000225402 AL353651.1 ENSG00000276690 RN7SL660P AC084035.1 LOC105375924 ENSG00000269151 ENSG00000256721 KLHL12 ENSG00000252408
ENSG00000230910 AC004817.3 TRPC1 PAGE4 ENSG00000255552 DEFB130C ENSG00000232554 AC110285.4 AC016933.1 DPP9 TRPC4 AC005726.2 ENSG00000185960 GS1-204I12.4 DOK3 BCL9 ENSG00000253126 RPS6P22 ZFPM1-AS1 LOC100271832 AC068473.5 MIR208A ADGRF5P1 GEM CALCB
RNA5SP187 LOC124900533 AAR2 CDYL2 ENSG00000269837 AC073530.1 RPL31P16 ERICH3-AS1 TCAM1P AL451137.2 AC004817.2 ENSG00000275839 AL358075.1 AC073575.1 FRY RN7SL793P AL392089.1 PKD1-AS1 RNU6-1218P FIBCD1 MYH3 ENSG00000253882 LOC100419503 SH3BGRL3 KRTAP10-7
SLC35B2 ENSG00000258465 CRYBG1-AS1 AL121820.2 SPATA31B1P ENSG00000276413 SLC1A2-AS2 AC010245.2 ENSG00000236355 DDX50 AL021707.3 ENSG00000243038 AL139316.1 ENSG00000279937 LINC02439 ENSG00000267506 CASS4 TMPRSS11GP CYSRT1 DXO GRIN3B CALCP IHO1 ENSG00000225905 CFAP54
TANGO2 RN7SKP281 RPL27AP7 ENSG00000237931 B3GNT4 NR1H4 XBP1 AMELX RNU6-117P ETNK2 ACVR2B ENSG00000280392 RPS18P4 ENSG00000248674 LINC02218 EPCAM MIS12 ZDHHC4P1 WDR36 MIR548A3 CYFIP2 LINC01249 NAGPA AL359962.1 ENSG00000239792
AC087664.1 MGC16275 LOC104613533 LOC124901995 LINC01029 AC034195.1 ARHGEF2 ENSG00000257408 SNX21 DDX17 AL122034.1 ELAVL3 TTC13 RNU1-14P OTUD4 PABIR1 FERRY3 LOC101928450 GMPS NIPSNAP2 RNU6-94P LDAF1 AL450345.1 AC006115.1 NANOGP6
MIR6880 RNU7-57P AC079598.1 PLPP4 C7orf78 ENSG00000207922 NALF1 H2BC2P AC034102.8 FTCDNL1 CRELD2 ENSG00000283245 RNU6-1131P RNA5SP136 ENSG00000258863 RNA5SP248 LRIG1 GOLPH3L RN7SL737P ENSG00000259466 MRPS10 ENSG00000214161 AC006994.2 AC008966.2 LCN12
CCDC13-AS2 KIAA0232 SAP30L-AS1 TCOF1 BEX1 RPL36AP18 AC005740.4 LOC124904478 ENSG00000237073 CDHR5 AL161891.1 AC005703.1 ENSG00000254747 NFAT5 AGGF1P6 DIS3L2 ENSG00000258796 CDKL2 OR4F14P HAMP REV1 DDX18 MORC2-AS1 AP1B1P2 LRRC8A
PRKCH-AS1 NCKAP1 CTNND1 ENSG00000269680 ENSG00000244159 ENSG00000227513 KCNQ5-AS1 ENSG00000259375 ADGRE1 SNX17 LOC124900469 HECTD2 CCL2 RNU2-43P DIO3OS PLA2G6 ENSG00000182109 KRT8P47 WFDC6 AC243654.3 RNU6-1098P HS3ST1 SNORA70F BEST3 RN7SL145P
RPS11P7 METTL25B BACE2 RPS18P11 RNA5SP141 RNU6-1275P RPL31P37 PEAK1 MIR5189 GSG1L2 C12orf42-AS1 JAG1 AGO4 HS6ST2-AS1 LOC112267969 SH2D4A BET1 RUSF1 AC087623.1 AC087521.1 POLR1G STON1-GTF2A1L HILPDA ENSG00000216710 BET1L
TNPO2 RNU6-1047P HEATR5A ENSG00000227685 LOC124900398 CCDC17 ENSG00000236445 EXTL3-AS1 ENSG00000256044 RPS20P6 PLPP6 AC018521.3 LUZP1 MSL2 SMTNL1 AC008781.3 GCM2 NGDN RNU6-535P ENSG00000283064 THSD7A COLGALT2 AC084864.1 SLC33A1 AL606970.2
NCCRP1 L2HGDH RPS27AP18 LOC338694 CNR2 CHAC2 USP54 AL136982.2 MXD1 BCKDK AC004492.1 ENSG00000259068 MIR4685 QTMAN-AS1 CHRNA6 NKAPL PNMA8A SOX4 AC242022.1 AC002384.1 GTF2IP1 EEF1A1P34 ENSG00000250619 GGCT ENSG00000213962
VESTAR MTG1 LOC100419741 ENSG00000213131 ENSG00000184055 APOC3 AL390728.6 ENSG00000261245 AC068580.1 AC027243.2 AC124301.1 ENSG00000258012 AC026471.1 PCGF6 AIFM2 LOC124900534 AL158211.4 TMEM18-DT TNFAIP8 FGF23 MIR583HG RNU7-74P JAKMIP2 AP000763.4 Z97205.2
ENSG00000258778 LOC107986837 ENSG00000261559 TAPT1-AS1 ENSG00000236811 LYZ RP9 ENSG00000248235 AC131391.1 RNA5SP441 ENSG00000279073 ENSG00000260413 RNA5SP115 STBD1 AC007950.2 RPL7AP52 TUBG1P ENSG00000254336 CTSV ENSG00000272298 LOC644169 MYMX FEZF1-AS1 ENSG00000269242 HCG15
FHIP2B ENSG00000271596 AC022447.6 AF124730.1 RNU6ATAC13P AL135878.1 CMTM1 ENSG00000274702 TRBJ2-2 ENSG00000238279 LINC01750 GLULP1 ENSG00000276784 RPL35AP15 PALM FAHD2B MARS2 CRIP1P1 RIPK1 RN7SL116P COX6C HOTAIR ENSG00000272657 ENSG00000261717 ESYT2
NANOGNB SLC25A48 PPDPFL LINC00589 ATP13A3 SF3B4P1 LAMTOR2 ENSG00000254406 TRBV6-8 ENSG00000236090 PTCSC3 STMN2 RNU4ATAC13P AL161669.3 KTI12 AC096631.1 ENSG00000213184 MAN1B1-DT LOC100533997 HTR3A RN7SL266P FSCN3 AL365434.1 ENSG00000251188 DEFB104A
NOTCH2NLA TRIM62 THAP4 ENSG00000226790 KIF12 EFL1 PHOSPHO2 AC069542.2 ENSG00000255270 AC037486.1 LOC100129344 RN7SKP12 ZNF69 FADS6 SLC5A1 ENSG00000248861 AC009032.1 TNIP2 LINC02473 XTBD1 RDH14 MIR550A1 MIR488 AC126175.2 ENSG00000205822
AF127577.2 U4 MARCHF11-AS1 TM2D2 AC002064.1 AL591212.1 ENSG00000237971 LRIT3 AMIGO3 LINC00994 AP000402.1 ASNSP3 MIR4538 SART3 RPS15AP37 CAPN6 ATP5POP1 KHSRP LINC02650 MRI1 ENSG00000236229 ENSG00000228674 ENSG00000224104 RNU6-310P ENSG00000231231
CBX8 ENSG00000267303 SAA2 MEF2C TMEM132E AP000265.1 EEF1A2 SKIC3 ENSG00000224553 ENSG00000278874 AC012313.5 ENSG00000125695 ENSG00000249206 ENSG00000244144 ENSG00000256448 FAM239C SSB RNU2-15P RNU6-698P KLK7 MIR4452 RN7SL596P CUTALP ZNF268 AC009034.1
PAICSP7 ENSG00000259846 PACSIN2 ANXA1 IRX1 PRSS38 ENSG00000213763 RPS2P42 AC009403.2 ENSG00000271618 KIR3DX1 MIR1273C GPR180 BTBD10P1 THRSP ENSG00000232024 FAXC ADGRB2 AC090206.1 SCARNA9 SCML2P1 ENSG00000251513 DNAJB8-AS1 MKS1 LINC01767
AMZ2 ENSG00000231728 CHRM2 MIR5683 BHLHA15 GIMAP7 SIRPB2 MRAS RN7SKP9 ENSG00000251685 CAMSAP2 ENSG00000279415 GPRACR PWAR6 GATA6-AS1 RNU4-29P AC034236.3 TMEM183A ENSG00000280264 ENSG00000242727 MIR5684 EBP ATOSBP1 ENSG00000224086 MTCO1P6
ENSG00000214369 HMOX2 KRT8P41 CREBBP RNPC3-DT RPL10AP7 RNU6-975P ENSG00000258955 TMEM248P1 ENSG00000239602 PSMD11 SPINT4 RNU6-659P BMPER PI4K2A AL136537.1 HAP1 GXYLT1P6 SLC17A6 TCEANC PGBD3P1 RPL9P19 MIR4688 ENSG00000233846 ANAPC5
PTPRR MRPS11 PSMA8 CPVL-AS2 ENSG00000266844 RNU4ATAC15P MPDU1-AS1 ENSG00000213232 NCOA4 LOC124901405 ENSG00000257062 RASSF4 LOC102724434 AC025265.2 ENSG00000283390 CEP55 ENSG00000268575 MIR199A2 ENSG00000225925 CLPTM1LP1 ENSG00000249359 PLSCR4P1 SYN3 AC025244.2 ENSG00000270330
RN7SL515P LOC105372041 ENSG00000248245 HNRNPDLP3 CFLAR ENSG00000278989 DUX4L47 ENSG00000238123 LINC01353 ENSG00000260317 JOSD2 ENSG00000264775 SNORD116-4 RNU6-284P AL160163.1 FCF1P10 NAV3 ENSG00000279010 ENSG00000269549 CRYGS AC063948.1 HSP90AB3P NRAD1 ENSG00000216657 GATM
AC104072.1 SETX Z82196.1 NLK MIR548AW ENSG00000263682 ENSG00000229473 GLCE RN7SL811P ENSG00000248853 LOC100420321 NNT ENSG00000258493 RPL23AP70 MIR126 SCAT8 RN7SKP58 ZNF683 ENSG00000206832 RSU1P3 YWHAQP9 LOC100533852 WRNIP1 ENSG00000196656 INO80E
MIR373 PTAFR ENSG00000213606 SNORD11B PCGF3 MIR5588 PGBD2 MIR548U PPIG RAP1GAP2-AS1 LINC02160 MYLIP VRTN ENSG00000254454 AC008026.3 AC015813.1 LRRC8C LOC402192 TUBGCP3 AC099520.2 AC009464.1 CAV1 AL078604.2 ENSG00000260848 VN1R57P
TMEM187 AC011442.1 ENSG00000258615 MIR4728 CPLX3 GOLGA8B CIB2 TCERG1L RNU6-1233P LOC101927605 ENSG00000279466 EYA2-AS1 ENSG00000231138 ENSG00000254730 ENSG00000254708 NKAIN3 AC090948.2 AICDA LINC01243 ENSG00000280106 ENSG00000278499 SPATA17-AS1 SFMBT1 ENSG00000262000 DYRK1A
SPMAP2L RPA4 AC107021.1 BX322557.1 RPS2P5 CXCL13 FRRS1L AC026462.2 ERP44 ENSG00000232675 LOC100420746 RN7SL127P LINC02774 ENSG00000261056 AL353581.1 MIR485 ACAT2 ENSG00000262322 ENSG00000279339 AC004217.1 RN7SL198P RPS9P4 GALNT12 ENSG00000115934 SNCG
ENSG00000215785 ENSG00000272562 NUCKS1P1 AC009303.3 AL049840.3 ATAD5 MIR3909 TMEM143 INO80 DHTKD1 ENSG00000258026 DIABLO AC103563.2 ZNF550 KRTCAP3 ENSG00000226636 KCND3-AS1 ENSG00000228288 SPRR5 PPP1R2 LINC03199 RNU7-49P NPPA-AS1 MISP3 TSPOAP1-AS1
LOC124901186 ENSG00000283408 ENSG00000248585 SNORD83A FXYD7 ENSG00000213513 GUCA2B DRG1P2 ENSG00000232542 ZNF337-AS1 CPVL-AS1 ENSG00000263884 C3orf62 ENSG00000232068 TM4SF19 STOM FBLN1 MIR3186 ENSG00000276637 RPL31P50 AC244394.2 S1PR4 AC037450.1 MMP20 AC113361.1
SPATA32 LOC124900431 ENSG00000279239 SCGB3A2 AL603832.1 KRT8P52 PRELID2 TUBAP10 RNU6-971P SNORD13P1 NPDC1 RNU1-6P PHYH BRMS1L ENSG00000249849 TPR TMX1 NUP155 FOXL2 MIR6885 ENSG00000233455 AC023389.1 POP4 PKD1L1-AS1 OR2B4P
LOC124900537 OR4S1 CPSF2 MTND4LP17 MEIS2 MTND4LP3 ZFX-AS1 RPS29P4 RNU6-1018P KIF27P1 MIR1279 ENSG00000223635 LINC02388 CMC2 ENSG00000255210 CDX2 ENSG00000255294 ENSG00000235013 MTND5P9 LOC100131557 ZNF529 DKK1 AC011456.1 LINC01040 STEAP3
RPL34P20 RPL7AP36 ENSG00000239432 AC073848.1 EXOSC5 RPS25 LOC100419639 TTLL10-AS1 LOC100289568 KHDC1L SNORD53B NT5DC4 REXO5 LOC101928627 LRRC34 LOC101927237 ENSG00000214796 ENSG00000253271 LOC124901165 RNFT1-DT ENSG00000222448 MTCO2P18 TOR1A OR51E2 MYO9B
RN7SL687P ENSG00000236208 SNRNP70 AL159153.1 SMAD5-AS1 TACC1 NEURL1-AS1 AC010485.1 AC090971.1 ENSG00000141979 GRID1 NMNAT1 ENSG00000257389 AC134312.2 RPS16P3 ENSG00000258748 RBM22P12 LINC03084 ENSG00000262708 ENSG00000280274 ARMH2 ENSG00000257767 ENSG00000265545 TMEM179 BTBD10
PSMC2 RNF40 ENSG00000217746 GLOD4 SPIN2A ENSG00000279205 SAXO2 ENSG00000230604 ENSG00000283052 FIMP1 MCU RAMACL TM6SF2 DND1 AP003559.1 C16orf90 ENSG00000229052 XPOTP1 WBP1 MIR4731 AL391421.1 OR4G3P ENSG00000249453 RN7SL691P RPS6P14
CXCR3 SNX11 ENSG00000236828 HMGN1P13 TNFRSF17 ZNF564 MAGI2-AS2 TAMALIN AC005304.1 LOC124900493 ENSG00000276225 HMGB3P31 AC007879.2 RAMP3 ENSG00000250711 ENSG00000249312 MIR6888 CASP9 ARHGAP36 AL009050.1 GH2 AC004917.1 SNORA70G MGST2 TMEM272
COX6A1P4 AC109464.2 NHSL3 OBP2A CCDC120 RPS2P45 NFIA-AS1 HTRA3 RNA5SP288 ENSG00000228962 ENSG00000275448 GASK1B-AS1 ENSG00000272662 ENSG00000185607 POLR2J2 TNFRSF25 ABCF1 ENSG00000239486 OBI1-AS1 ADAM18 LMO7 ENSG00000273151 RNU6-719P NCOA5 LINC01204
ELOVL4 EFHD2 MIR155HG AC020559.1 LOC100130801 ELMO1-AS1 AC044784.1 TDG DIRAS3 H2BC8 ENSG00000225234 GOLGA6L7 SLC25A19 ENSG00000232362 NEIL1 RPS2P36 SWI5 FOXI3 LOC100421387 DNAJC18 AL355310.3 U47924.1 SOCS5P5 ENSG00000223899 MTERF4
TANC1 PORCN TTC21B RPL21P111 RNA5SP91 LOC124900339 PARD6G-AS1 BOC CILP RNU6-1045P LOC100129947 MIAT GOLGA8J RPL7AP32 PIPOX MIR518C ENSG00000280380 ERGIC3 ENSG00000253760 GTF3C2-AS2 RN7SL591P TCF7L1 ARMCX5 ENSG00000256742 TMEM273
ENSG00000260219 C1QC FGF22 ENSG00000228613 IFNA6 ENSG00000227004 RPL15P18 FAM193B KIN CYCTP CCR8 MIR548AY ZNF716 MAP3K11 RNU6-733P ENSG00000280255 SLC43A1 ENSG00000247993 AL138767.1 PITPNM3 ENSG00000257087 C1orf52 ENSG00000249237 ARF1 RNU6-449P
RN7SL845P LOC124906144 E2F7 POSTN SIRPA ENSG00000278388 LOC100133102 CCNT2 ATP5MGP3 OR51A10P BTNL9 GBX1 SLC6A3 MTND5P14 RAB3GAP1 LOC100419783 PHEX-AS1 RN7SL69P AP003500.1 RN7SL566P ENSG00000231762 ENSG00000271269 RNU6-279P RN7SL824P ENSG00000255581
RN7SKP119 ROCK1 RN7SL65P RNF208 TPSD1 AC010999.1 ENSG00000280410 TRBV29-1 LOC102723341 PRSS3P3 ENSG00000228952 LINC03100 ENSG00000227663 TMLHE MIR584 MCOLN1 IGLV2-28 RNA5SP139 GSR SPMIP8 TPSP2 FAM220A ENSG00000233028 LOC101930276 NEAT1
SNTA1 ENSG00000253394 ENSG00000250407 DIAPH1 MTND2P23 TCEAL4P1 PSME2P2 MYBPC2 RN7SL329P ISCUP1 AC012645.4 HK1 ENSG00000227242 ENSG00000279262 WDR53 ENSG00000168630 LOC105372132 CHMP5 AC011978.2 ZCCHC14 ENSG00000259144 CBY1 RN7SKP66 RPL21P13 ENSG00000261848
ENSG00000199218 MIR4512 L34079.2 CTBP1-DT ENSG00000275130 ENSG00000238141 IGHVII-44-2 CHEK1 KMT2A AC080078.1 CAMK2N1 OR2AK2 AC007786.3 AC073283.2 NME2 ENSG00000260302 CDH4-AS1 GPKOW RNU6-692P AC019209.3 GPRASP1 ENSG00000224365 AL513122.2 ENSG00000229761 RN7SKP55
SLC35G1 CLDN14-AS1 CES3 ENSG00000229862 AC008115.2 LOC124900433 PGM2 RNU6-1339P AL109954.1 ZFP92 MYOCD-AS1 DHX33 ODF1 RPL37AP6 KCNA3 AEBP2 SSU72 SETD1A ENSG00000236957 AC243967.3 ELFN1-AS1 RBPMS-AS1 HMCN2 CCR4 AC093159.1
ENSG00000234136 ENSG00000250529 HLA-DPA1 AL132801.1 KRTAP1-1 PSMB4 WAPL LOC100421402 SLC41A2 RPL31P28 LRRC27 ENSG00000255326 ZNF75A NECTIN1-AS1 GADD45B AC025752.1 FBXW4P1 CFAP97P1 ENSG00000275115 AC087855.2 AC068880.2 GLRB CBX3P2 HTATSF1 RNA5SP130
BCL11A RN7SL623P ANKRD39 AC007347.1 ENSG00000227080 AC093726.2 RNU6-85P KDM1B ENSG00000273049 ATP6V0A2 TEDC2-AS1 QTGAL TLX1 RFX4 AL442163.1 ENSG00000217078 ENSG00000265863 LOC124900393 LOC124904544 AC005072.1 KRT18P55 NUDT16 LINC01487 AL513327.3 DEFB133
BRD7P1 XPR1 TICAM1 ZNF722 ATG2A AASS ENSG00000268983 AC091182.2 ENSG00000280096 MIR4302 NPAP1P4 MIR6793 LOC105369187 SEMG1 LINC02846 ENSG00000280181 ENSG00000234664 LCE4A IL17RE MMD2 ENSG00000279243 CLK1 RNU7-75P ENSG00000231222 COL6A2
ZNF593 MIR7852 PASD1 RNU6-973P ENSG00000236621 TACR2 KCNIP1-OT1 ENSG00000272145 AC068295.1 NARF-AS2 CXorf65 IL17C SNORA70I MSL3 USP29 ENSG00000218187 AC011601.1 AC012409.1 TRAV13-1 ENSG00000283304 RTL5 SLC39A6 AL160396.1 ATRX RNA5SP420
ENSG00000213277 ENSG00000259316 SLC25A45 ENSG00000273009 HERPUD1 BRI3BP ENSG00000268751 MAGEB17 LANCL1 MMP16 C11orf87 EZR-AS1 ENSG00000226519 AC010425.1 LINC02541 ENSG00000283023 AC061709.2 AATBC ENSG00000249368 AC018616.1 ADAMTS16-AS1 ENSG00000256825 RLIG1P1 HGH1 MSH3
ENSG00000214425 AC093010.3 LTC4S ENSG00000231404 DEFB136 SSUH2 BTNL12P RASL10B AK9 TANAR AL357873.1 AC139887.4 ENSG00000254706 MIR3154 AC011495.2 TOR4A CYP4A44P PF4V1 SMIM29 XRN1 ENSG00000259296 ENSG00000234614 ENSG00000230764 AC025437.3 ENSG00000232799
CAMP RNU6-634P FAM86C1P ENSG00000224968 ZNF471 ENSG00000234784 RUFY4 AC005863.1 FGF3 REEP6 MIR516B2 AC012615.1 CNTN4 PNMA6E SOST AGER LOC107985792 LOC124904806 ANKS6 LINC01612 BICDL1 ENSG00000240373 TESMIN AL353803.2 ENSG00000235079
AC016746.1 SYNE3 RNF213-AS1 AC131934.1 ENSG00000237687 ENSG00000215447 PMM1 SNX30-DT AC064807.2 USP17L18 BRWD3 ENSG00000251288 CALHM1 DOCK4 ENSG00000277192 ENSG00000214999 RPS3P5 AC124283.3 HAPLN2 AP003117.2 AL109930.1 FBXO45 AL513320.1 ENSG00000176659 MTCO3P41
ENSG00000255338 KDSR RNF114 KICS2 TIMM8B CACTIN-AS1 HID1-AS1 CST9LP2 ENSG00000185638 CTDSPL SLC67A2 EPHA1 ENSG00000275328 AC073263.2 BCL2L2 C11orf58 FBXW11 TAF5L LINC00951 ACTN1 RNA5SP474 SNORD113-3 CARD10 HMGN2P26 RNU1-33P
ENSG00000222496 KATNBL1 AC011468.5 AC063947.1 GPN2-AS1 ENSG00000264057 LINC02958 STARD9 ENSG00000253670 TRIM68 MIR4261 Z82249.1 BORCS5 LINC02355 ENSG00000240131 GPR166P CYP2W1 BHLHE40 DEFA8P SNRNP200 GON4L LINC01287 ENSG00000236164 CTTNBP2NL ENSG00000201592
MIR4491 AC105275.2 ENSG00000235685 SYT17 MIR519C ENSG00000271238 GTF2IP3 ENSG00000280261 LOC100421667 ENSG00000234382 MATCAP2 DEFB113 RBMS1 RPS14P10 TRIM24 ENSG00000268803 ENSG00000272356 EFNA4-EFNA3 SAMMSON PGAP1 ENSG00000223653 ENSG00000238018 ENSG00000230284 ENSG00000231547 PSMB7
CSDC2 SLC4A7 AP002840.1 S100A1 MVP IGHVIII-38-1 SNORD114-3 ENSG00000214525 DLGAP4 RN7SL749P LINC03040 ENSG00000261614 NANS PLCD4 CTPS2 FSBP ING4 ENSG00000260240 GOLIM4 HS3ST5 MARK2P14 ENSG00000230982 ENSG00000275958 ENSG00000272407 CADM2
ENSG00000250048 RN7SL809P SRGAP3-AS4 SRXN1 LINC02324 ENSG00000258934 EVA1A-AS AL356310.1 RNU6-1169P ENSG00000248337 MIR5691 DLGAP3 ENSG00000279665 ENSG00000220076 PPP1R9A-AS1 ITM2A SPESP1 WDR70P1 AC109454.2 ENSG00000236567 MTHFD2P1 ENSG00000237953 ENSG00000226390 ENSG00000262831 AC008543.4
ENSG00000234877 AC114489.1 TCP10L CEP76 FGF17 MANEALP1 HAT1 AL354861.3 LINC01038 RNU1-46P LOC729254 AC090502.2 HELQ PTMAP5 BAIAP2 ENSG00000272822 AL121906.2 AC110058.1 NDUFB4P1 TUBBP11 SPMIP6 AC002401.4 UGT1A10 RNU7-79P MIR4304
ENSG00000188985 ENSG00000263082 LOC102724624 ENSG00000219368 ASPH ENSG00000280353 FASTKD2 MRPL35P1 COPZ1 CFAP20DC PLOD3 LOC100420775 GRIPAP1 SH3PXD2A RNU6-485P LINC02011 EDC3 MAP2K5 GPR15LG ENSG00000258072 ENSG00000228466 PACRG-AS2 RNU6-1298P RNU2-35P ENSG00000253396
RN7SL672P ENSG00000236099 AC012370.1 LINC01209 AC074011.1 KIF14 LYRM2 GPR50-AS1 NME6 ENSG00000279970 AC009269.4 F7 PARVG ENSG00000265743 NUP153 RBCK1 TGFBRAP1 ENSG00000278683 ENSG00000259477 ENSG00000262583 THNSL2 ENSG00000229853 SQOR ENSG00000255968 NAALAD2
GABRP LOC100420119 FNBP4 TNPO1P1 AC010519.1 WDR11-DT UBE2N BCL2L2-PABPN1 GCNA DANT2 ENSG00000254860 SCOC ENSG00000260865 RN7SL208P LTK RPL32P23 AL139350.1 LINC01298 ENSG00000279965 AC008738.6 ENSG00000223836 ENSG00000278969 CALCA ENSG00000258173 AC002480.4
SCRG1 LUC7L3 RABGEF1 IGHVII-33-1 ENSG00000234562 SRRM3 KIR3DL3 TCEAL4 ARL5B ENSG00000261553 AC135782.3 SNORD115-43 RN7SL542P STUB1-DT CIRBP-AS1 AC112907.3 ENSG00000271612 ENSG00000261778 ENSG00000225122 MIR574 LINC03002 VPS35P1 ENSG00000226068 RN7SL799P DDX20P1
GPR65 MIR4476 ENSG00000232518 AC107982.2 ENSG00000188477 AC004908.2 ZNF606 ENSG00000260877 CCNYL1 ENSG00000271509 TEX11 C8orf49 ENSG00000254442 AC015878.2 ENSG00000230080 RFC5 COPS6 MIR338 ENSG00000240666 MAT1A KRIT1 ENSG00000271412 PTGIS CLDN34 ENSG00000260690
GOLPH3 ENSG00000234104 Z99943.1 CYP4F2 ENSG00000254527 LINC02454 TP53TG5 ENSG00000253861 GPNMB URGCP BX323046.1 ENSG00000237285 TOX2 ENSG00000279521 ERLN LINC02461 HCFC1R1 AC015912.1 KMT5B C19orf67 TF TTI2 ENSG00000213209 RAD23BP1 CFAP44
STX19 HOOK2 ENSG00000259320 TMEM184B ENSG00000270814 ENSG00000226632 RN7SKP140 APCDD1L ENSG00000258542 ENSG00000237601 SNORA74 LOC105371296 SPRYD3 ZMAT2 LOC100419713 ENSG00000218980 AL139022.2 OR4A44P DEFB114 KIF26B-AS1 EPS8 AL136361.1 ITIH3 MIR6072 RN7SL455P
SON EIF2AP4 TBX2 LOC644746 ENSG00000279746 AC017006.1 LOC101928335 WDR17 SCN3A RNU6-1170P ENSG00000196114 AC022784.2 AC079834.2 PHLDB3 TTC39B BRINP3-DT ENSG00000258051 TRAJ56 RIPOR2 PLA2G10P1 ENSG00000269352 POMZP3 CRH TAGAP IGDCC3
ABCB10P4 VPS26B NTHL1 WAC ENSG00000258629 ENSG00000196741 ENSG00000258611 AC005523.1 ENSG00000277599 IGKV1D-42 HOXC13 SAP30L MIR4531 ENSG00000223460 LINC01762 ENSG00000253912 ADRA2A UBE2W NAXD ENSG00000226774 MIR4444-2 MTCO1P46 NMNAT2 RRBP1 LINC02481
OR2T33 TNFRSF21 ENSG00000276897 ENSG00000236683 ENG ENSG00000223538 LINC02826 AC011632.1 ENSG00000266647 AC113418.1 YES1 TDRD15 AC107081.2 C8orf48 RNU4-30P SRSF6 PLEKHA2 ARHGAP19-SLIT1 SNORD115-1 AC089984.1 TADA2B MIR4729 NHSL1 CLDN3 ENSG00000259241
MTCO1P49 LINC01482 ENSG00000226043 TUFMP1 ENSG00000278959 LRRC55 ENSG00000273106 ENSG00000269035 MYLK3 RPL37P17 RNU6-632P LOC100419762 RNU4-16P PPM1E AC009228.1 LBHD2 AC100835.1 ENSG00000258998 SNORD33 ENSG00000274923 EIF4E1B RN7SL466P KRT18P23 ENSG00000279334 CAP1P1
ENSG00000270555 PARVB LINC00434 LINC01192 PTMS ZNF781 ENSG00000218682 AC022001.2 GABRB3 AC008537.4 GABPB1 MIR124-2 ENSG00000229386 ENSG00000248752 PRKAA2 MRPL57 ENSG00000259687 RPL7L1P9 ENSG00000277746 MIR670HG EIF4E LINC02729 AC023983.2 ENSG00000244381 ENSG00000268455
AC093510.2 ENSG00000230955 SERTM1 CCDC71 AC131212.1 RPL7P24 ARSD-AS1 STX17 MUCL1 AC087721.1 PPT2-EGFL8 RNF181 ENSG00000249790 AC243965.2 AL138694.1 MIR3621 SERPIND1 STX12 BRD7P2 RBAKDN MSI1 CFAP251 SHANK1 BACH2 DYNC1LI2
SNORD58B NEFHP1 LINC02552 LINC00221 ENSG00000250103 WTAPP1 HRCT1 ENSG00000261453 VN1R35P RNA5SP416 AC009498.1 ENSG00000279839 NXNL1 CNIH2 NDEL1 ENSG00000225292 SMIM13 GPR78 RPL21P96 AC116351.2 LOC124900243 TSPAN8 AC108676.1 AC092376.1 AC103996.2
ENSG00000237017 ZC3H12D SOX7-AS1 TMOD3 LOC100421646 ENSG00000224885 NEUROG2 ENSG00000229715 COL11A1 AC053513.2 Z82185.1 AL356130.2 ENSG00000281311 ENSG00000276627 RNU6-46P SPRR3 AC022469.2 AC015674.1 ANKRD36 ENSG00000235489 KLHL1 ENSG00000254187 ZNF423 GPRC5A RPS29P27
ENSG00000238224 LINC01056 AC007953.1 CHL1-AS1 PPIAP30 ENSG00000227959 LINC02480 DIAPH1-AS1 GPAT3 GTPBP6 RPS13P4 YBX3 RNU6-922P ENSG00000281760 AL031716.1 TMEM67 ENSG00000278217 MRM2 CHRNG PTGDS TMEM132D ENSG00000271192 ENSG00000279320 APOC2 KRT18P15
ENSG00000213498 AL357093.1 ENSG00000278333 ENSG00000248160 ENSG00000217041 EHD2 ENSG00000256494 AC022966.1 ENSG00000283294 RNU6-1299P ENSG00000278678 RPL10P3 TTC4 AC022211.3 LIN37 AC083806.2 FZD7 FOXO6-AS1 PITPNA ZDHHC7 RPL5P2 ZNF300P1 ENSG00000222343 CC2D1B LAMA5-AS1
AC022973.4 RNF121 LOC100507562 THADA AC005482.1 ENSG00000228056 AL136964.1 RAX LINC00921 ENSG00000123009 CAGE1 RNU6-546P AL035461.2 ENSG00000240868 ENSG00000218868 AC025754.1 AL513165.1 ENSG00000283693 TIPRL FAM86B3P CIAO2A ZNF493 NOP53-AS1 ZNF773 OR11H4
ENSG00000261348 CIMAP1C ENSG00000214821 AC008395.1 ENSG00000177803 SDCBP IGSF3P1 AC023669.2 LINC00160 MIR199A1 ENSG00000128438 SLPI ZNF521 PLAG1 TRBV7-1 ENSG00000250971 RNU1-101P AC064802.1 ENSG00000238173 ENSG00000280755 ENSG00000241991 NRIP3 LINC01411 DPP4 ENSG00000240033
AC015563.2 PMF1 ENSG00000272002 LOC345471 ENSG00000269580 MIR6070 ENSG00000252690 AL360093.1 U91324.1 OR2D3 MOV10L1 PWP1 ERVFC1 MIR3194 AC087565.2 ENSG00000279702 HNRNPA1L2 FAM149DP SMPD1 RNF145 MIR508 AL117348.1 ENSG00000230718 RNA5SP65 ENSG00000279562
ENSG00000278745 LINC02033 ENSG00000250587 ENSG00000278593 ENSG00000277913 LINC02725 ENSG00000273004 MAPK15 GTF3C6 ENSG00000187534 SNORA22C ABCG4 USP43 ENSG00000240458 AC027698.1 CEMP1 POLR1C TRBJ2-7 ENSG00000231392 AL354811.1 ZNF677 DNAH5-AS1 VTRNA2-2P LOC100420642 EML4
CYP3A7-CYP3A51P ENSG00000228499 ENSG00000278572 ENSG00000250156 ENSG00000280485 SRP72 ENSG00000248127 SLFN12L LINC02777 ENSG00000246898 ENSG00000212541 ENSG00000224079 SLC4A5 ENSG00000204399 LINC00486 PTPRD-DT RPL21P11 PRPF6 ENSG00000249766 CPA2 RPL7P38 ENSG00000226191 RN7SKP110 SNORD114-20 SVIL-AS1
UFSP2 ENSG00000275374 ENSG00000230122 STPG3 AC079362.1 ZNF749 GMPPB ANAPC13 ENSG00000225549 SNORA23 CYB5R4 CLEC16A RPS3AP49 RCOR3 ENSG00000226753 ENSG00000267436 ENSG00000258111 LINC01566 SUPV3L1 ENSG00000256720 AC005786.2 DDX23 SLA AL021391.1 MIR3923
ENSG00000183239 DEUP1 AC010487.1 LINC01840 AC007728.3 AC027288.1 ENSG00000230398 SYNRG SREBF1 ALG1L9P CRLF1 RBM12B DCAF12L2 CYP2T3P LINC00958 ZNF593OS ZBTB49 TSC22D1-AS1 KRT73 LINC01993 FOXO3 N4BP2L1 ITGB1-DT ENSG00000231622 ANKFN1
ENSG00000225727 SCN1A ENSG00000226987 ENSG00000244382 AL133520.1 ANO10 LOC100419615 BZW2 ENSG00000279288 SNORD10 ENSG00000271177 PSMD8 TIMM23B ENSG00000217408 LOC102723838 LOC124906194 PCARE ENSG00000260031 ENSG00000239323 TUBAP15 GSTM2 ADAM6 AC098479.1 TSSK3 PATE4
MAIP1 RBM27 ENSG00000248717 NRP1 ENSG00000224231 AC025773.1 ENSG00000279212 ENSG00000269110 BTBD3 RPL10AP12 TRIM14 ENSG00000278897 AL049541.1 THOC5 DIRAS1 UBE2I ENSG00000279698 PITPNB AC092925.1 PLXNB1 EXOC2 PLS3-AS1 ENSG00000278863 RNA5SP127 SMIM43
MPEG1 RNU6-22P SNORA19 ENSG00000257576 RRP12 MIR4325 LOC286083 VWA5A ENSG00000226747 LINC02035 FNTB LOC121627959 RN7SL219P OTOG NAT1 AL035425.4 TEPSIN ENSG00000260103 ENSG00000259844 LINC02721 FANCG SNORA20B SF3A2P1 MIR6771 STC2
AC022154.1 ENSG00000253228 LRRC63 ENSG00000249026 OR2T10 RPL13P10 AL355773.1 LINC00993 ENSG00000251161 ENSG00000240121 ENSG00000250319 ENSG00000256748 OTULIN SLFN5 TEX30 ENSG00000260976 AC124319.2 DUOXA1 AL358452.1 STRIP2 ZNF329 STAU2-AS1 MIR548AG2 CLUL1 ENSG00000254727
ZKSCAN8P2 AC007673.1 TMEM72-AS1 TACSTD2 ENSG00000280004 ENSG00000278998 RNU6-7 MIR3659HG RPL21P23 ENSG00000225947 RUNX2 MARK2P10 MRPL46 LINC01592 HDAC1 AL139230.1 RNF126P1 IFT70A FGF2 RPL11P5 ENSG00000232454 RNU7-94P CC2D1A ENSG00000252192 PHF21A
LYVE1 MTCYBP20 AL033381.2 IDO1 ARAP2-AS1 CROT TRMT2A ENSG00000268157 ENSG00000279620 CYP21A1P ENSG00000223803 AC005746.1 ENSG00000116652 ENSG00000236447 ENSG00000224662 LOC100996660 ENSG00000231722 AP005264.1 MMP28 ENSG00000280266 CAPSL LINC01153 LOC105371773 ENSG00000219294 MIR3683
ENSG00000255502 MFSD1 CCL11 LOC100420008 CROCC2 LINC02159 ENSG00000259832 AC097641.2 COL4A2 MORF4L1P4 MAST2 RNU6-406P STOML2 LOC124900434 POLE NT5C2 CHCHD2P1 IL36B AC010422.2 MIR3138 IK LOC100129276 ELAC1 ENSG00000226024 TMC8
ENSG00000171714 PPOX AL359636.2 ENSG00000230313 SNORA69 RN7SL234P MIR1244-2 ENSG00000172014 TSPYL1 RN7SKP272 OTOP3 RN7SL251P GUSB POC1A CHST4 ENSG00000269811 PARP3 OR2M1P ENSG00000201628 ENSG00000265815 SLC37A1 ENSG00000233139 ENSG00000277565 SRGAP1 ENSG00000254853
MIR4798 PPT2 ANKRD40 SLC12A5 ENSG00000237171 PSMC1P7 TRIM11-AS1 RN7SL703P CABP4 DHRS12 RNU6-344P NDUFB4 PDLIM3 AC084125.3 ENSG00000280087 B3GALT9 MTCO1P56 ENSG00000232917 KRT73-AS1 BCL7A FAM194C ISCA1 RN7SKP239 ZNF865 GPX5
LINC01671 AP000317.1 NOC2LP1 RN7SL322P RN7SKP206 AL049795.2 ENSG00000241539 AC023442.3 ENSG00000283000 AL136307.1 C3orf18 RPL19P21 ENSG00000254957 LY6L ENSG00000239559 RPS29P14 ARHGAP29-AS1 OSMR MIR4737 ANKRD63 LOC101929457 AL133279.3 MTA2 LCE2A LOC101929305
SMARCAD1-DT RN7SL505P ENSG00000254023 SOCS5P1 RNU6-815P NID2 TMEM132B ENSG00000240935 METTL21EP PABPC1L RPL9P13 ERICH5 ENSG00000268849 RAP1GAP HBG2 IGHV3-50 AC022509.3 CLSTN3 HNRNPU LMAN2L ENSG00000237955 CPAP ACTN3 AL139193.1 ZNF584
